Gene class: mRNA splicing
Species: Homo sapiens
Database: Human Protein Atlas

Genes (299):
AAR2 ACIN1 AFF2 AKAP17A AKAP8L AQR ARB2A ARGLU1 ARL6IP4 ARMC7 ARVCF BCAS2 BRDT BUD13 BUD31 C1QBP C9orf78 CACTIN CASC3 CCAR2 CD2BP2 CDC40 CDC5L CDK12 CDK13
CELF1 CELF3 CELF4 CENATAC CIRSR CLASRP CLNS1A CRIPT CRNKL1 CTNNBL1 CWC15 CWC22 CWC25 DCPS DDX17 DDX20 DDX23 DDX39A DDX39B DDX41 DDX46 DDX47 DDX5 DHX15 DHX16
DHX35 DHX38 DHX8 DHX9 ECD EFTUD2 EIF4A3 ELAVL4 ESRP1 ESRP2 ESS2 FAM50A FMR1 FRG1 GCFC2 GEMIN2 GEMIN4 GEMIN5 GEMIN6 GEMIN7 GEMIN8 GPKOW HABP4 HNRNPA1 HNRNPA1L2
HNRNPA2B1 HNRNPA3 HNRNPC HNRNPF HNRNPH1 HNRNPK HNRNPM HNRNPR HNRNPU HSPA8 HTATSF1 IK ISY1 IVNS1ABP IWS1 JMJD6 KHDC4 KHSRP LARP7 LGALS3 LSM1 LSM10 LSM2 LSM3 LSM4
LSM5 LSM6 LSM7 LSM8 LUC7L3 MAGOH MAGOHB MBNL1 MBNL2 MBNL3 MFAP1 MTREX NCBP1 NCBP2 NOL3 NONO NOVA1 NOVA2 NRDE2 NSRP1 PABPC1 PHF5A PLRG1 PNN PPIE
PPIH PPIL1 PPIL2 PPIL3 PPP1R8 PPP4R2 PPWD1 PQBP1 PRKRIP1 PRP4K PRPF18 PRPF19 PRPF3 PRPF31 PRPF38A PRPF38B PRPF39 PRPF4 PRPF40B PRPF6 PRPF8 PTBP1 PTBP2 PTBP3 PUF60
PUS1 PUS7 QKI RALY RBFOX1 RBFOX2 RBFOX3 RBM10 RBM11 RBM15B RBM17 RBM20 RBM22 RBM23 RBM24 RBM25 RBM28 RBM38 RBM39 RBM4 RBM47 RBM48 RBM4B RBM5 RBM8A
RBMX RBMX2 RBMXL1 RBMY1A1 RBMY1B RBMY1D RBMY1E RBMY1F RBMY1J RNF113A RNPC3 RNPS1 RPUSD4 RRP1B RSRC1 SAP18 SART1 SART3 SCAF1 SCAF11 SCNM1 SDE2 SF1 SF3A1 SF3A2
SF3A3 SF3B1 SF3B2 SF3B3 SF3B4 SF3B5 SF3B6 SFPQ SFSWAP SLU7 SMN1 SMN2 SMNDC1 SMU1 SNIP1 SNRNP200 SNRNP25 SNRNP27 SNRNP35 SNRNP40 SNRNP48 SNRPA SNRPA1 SNRPB SNRPB2
SNRPD1 SNRPD2 SNRPD3 SNRPE SNRPF SNRPG SNU13 SNW1 SON SREK1 SREK1IP1 SRPK1 SRPK2 SRRM1 SRRM2 SRRM4 SRSF1 SRSF10 SRSF11 SRSF12 SRSF2 SRSF3 SRSF4 SRSF5 SRSF6
SRSF7 SRSF8 SRSF9 STRAP SUGP1 SUGP2 SUPT6H SYF2 SYNCRIP TARDBP TFIP11 THOC1 THOC2 THOC3 THOC5 THOC6 THOC7 THRAP3 TIA1 TRA2A TRA2B TSSC4 TTF2 TXNL4A TXNL4B
U2AF1 U2AF1L4 U2AF2 USP39 USP49 VIRMA WBP11 WBP4 WDR83 WTAP XAB2 YBX1 YJU2 YTHDC1 ZC3H13 ZCCHC8 ZCRB1 ZMAT2 ZMAT5 ZNF326 ZNF830 ZPR1 ZRANB2 ZRSR2
